single stranded viral RNA replication via double stranded DNA intermediate
Mus musculus, Gene Ontology annotations

A viral genome replication where the template is single-stranded RNA (ssRNA), and which proceeds via a double stranded DNA (dsDNA) intermediate molecule. Viral genomic RNA is first reverse transcribed into dsDNA, which integrates into the host chromosomal DNA, where it is transcribed by host RNA polymerase II.

Identifier: GO:0039692
Synonyms: retroviral genome replication
Parent terms: is a viral RNA genome replication
Aspect: biological process
Evidence codes: ISO sequence orthology

Genes annotated directly (1):
- Smarcb1 (SWI/SNF related BAF chromatin remodeling complex subunit B1): acts upstream of or within, ISO
